TG(22:2(13Z,16Z)/22:1(13Z)/20:5(5Z,8Z,11Z,14Z,17Z))
Homo sapiens, Harmonizome dataset HMDB Metabolites of Enzymes

Link: http://www.hmdb.ca/metabolites/HMDB54477
Set type: metabolite
Association: protein-metabolite associations by manual literature curation
Measurement: association by literature curation

Genes (34):
APOA1 APOA4 APOA5 APOB APOC3 APOE CD36 CEL CES1 CETP CPT1A CPT1B CPT2 DGAT1 DGAT2 LIPA LIPC LIPE LIPF LIPG LPL MGLL MOGAT1 MOGAT2 MOGAT3
MTTP P4HB PLB1 PNLIP PNLIPRP1 PNLIPRP2 PNPLA3 PNPLA4 SLC27A1
